# amphid neuron(WBbt:0005394)

Organism: Caenorhabditis elegans
Source: WormEnrichr library Anatomic Associations WormBase 2018
Set type: genes associated with an anatomical structure

Genes (538):
ins-7, gcy-19, asic-2, nhr-69, tmc-1, ets-5, cho-1, hlh-2, ttbk-3, gcy-7, npr-1, srz-6, tmem-231, memo-1, daf-28, zig-3, dyf-11, sra-39, nlp-60, srg-37, mksr-2, srt-45, osm-9, rhgf-1, pef-1,
pitp-1, npr-15, ttx-3, ceh-12, bbs-5, odr-10, dyf-5, mef-2, kal-1, gpa-14, peli-1, csk-1, str-163, srd-16, dgtr-1, pde-5, cup-5, olrn-1, shn-1, tyra-3, arr-1, Y11D7A.8, snf-5, flp-25, pdf-1,
ceh-14, ifa-1, flp-5, nhr-194, osm-1, cdkl-1, Y55D5A.1, ins-3, egl-2, rbg-3, unc-9, ifb-1, gcy-8, gcy-18, ztf-3, npr-18, ZK856.14, ncx-7, mks-1, crh-1, bbs-8, tyra-2, srw-103, sod-5, pkc-1,
srsx-37, tag-10, sra-13, srb-6, sre-4, dgk-3, trp-2, slo-2, xbx-4, pgp-2, flp-22, hlh-10, sri-51, tub-1, ntr-2, sox-2, age-1, che-2, flp-6, srh-281, str-3, lst-1, dcar-1, ins-1, ins-6,
ttbk-4, nud-1, srv-11, inx-18, ins-17, che-6, nlp-8, ins-32, osm-3, nlp-1, mir-1821, msi-1, slc-5A12, sru-38, vms-1, flp-13, nlp-6, nsy-7, elt-2, grk-2, mps-1, xbx-3, ncs-1, kap-1, gcy-4,
ins-21, tax-2, srx-47, nphp-2, ser-1, ins-26, cng-1, npr-2, gpa-3, zig-4, flp-8, nlp-57, nhr-44, lite-1, trpa-2, mxl-3, gpa-6, add-1, sptf-1, K12H6.12, srd-17, fut-1, ifta-2, hpl-2, dbl-1,
ttbk-6, bbs-2, gcy-6, gpa-5, ari-1.1, gon-1, syg-1, ttx-7, gpc-1, srab-9, nlp-7, daf-38, ser-6, kqt-3, flp-10, unc-2, glb-5, srab-16, F10E9.1, dop-5, str-1, srd-33, fkh-8, ins-22, lsy-6,
srh-139, tmem-218, egl-30, gcy-27, oig-8, spin-3, dop-3, nssp-63, lim-6, gcy-20, xbx-6, glna-3, dyf-13, nssp-62, qdpr-1, egl-43, hen-1, odr-7, osm-10, nhr-219, npr-22, zyg-8, cng-3, srt-26, F59G1.4,
aho-3, srx-44, cat-1, nhr-57, gcy-15, lsy-27, trak-1, hda-3, sra-6, cnx-1, srbc-66, srz-1, lim-4, xbx-9, mks-5, zig-1, srsx-3, str-2, nlp-5, ttbk-7, unc-42, bra-1, ceh-13, pde-1, nlp-18,
selt-1.1, ins-9, syd-9, lin-48, slo-1, mir-793, srh-74, pde-2, lin-11, cat-4, osta-1, nlp-14, dkf-2, del-4, srh-18, egl-19, osg-1, che-13, srx-76, pkc-2, gcy-29, cng-2, del-3, dac-1, ccpp-1,
unc-47, eat-4, npr-5, ver-2, dylt-2, ceh-37, apl-1, elo-5, ZK632.4, dyf-2, lin-4, mir-34, mir-71, myrf-1, nhr-178, nhr-67, gcy-12, sgk-1, flp-20, nlp-15, fozi-1, che-1, nsy-4, srab-1, ssu-1,
srbc-64, ift-81, srg-41, dkf-1, cank-26, aha-1, gcy-1, sox-3, frpr-18, daf-2, ins-35, elpc-3, hlh-29, klp-11, cog-1, coel-1, kin-29, ntr-1, efn-2, fkh-2, ceh-60, flp-4, aakg-4, sre-1, ptb-1,
H03A11.2, gcy-5, gpa-2, csb-1, gcy-22, gpa-15, nsy-1, nrde-3, blmp-1, odr-3, F55A4.3, adt-1, elo-6, die-1, gpa-4, nphp-4, pes-1, C33A12.4, ins-5, srg-36, ace-2, lsy-2, gcy-3, daf-25, ugt-56,
tbx-2, nhr-83, gpa-11, daf-37, frh-1, sru-4, sra-17, ift-139, gcs-1, inx-19, elpc-1, srh-220, egl-4, srg-30, srg-47, sbp-1, dyf-6, unc-104, xbx-1, rgs-3, srh-68, ncx-6, clhm-1, srtx-1, nlp-24,
ins-4, dop-6, flp-19, pcrg-1, srh-132, xbx-5, F47G4.5, mir-124, sra-9, unc-8, dylt-1, hlh-14, skn-1, daf-7, pnc-1, che-7, nhr-4, daf-41, gcy-21, ocr-1, selt-1.2, mua-3, vdac-1, del-2, nphp-1,
srh-25, unc-30, clc-6, ncam-1, odr-8, srt-29, gpa-1, unc-103, dsc-1, ops-1, sri-14, osm-5, set-4, mod-5, mir-791, srh-10, srab-24, srt-47, mgl-3, paqr-2, ins-23, vps-35, C39D10.5, gpa-10, mps-2,
mks-3, Y53G8AM.4, trpa-1, mir-273, nhr-271, dyf-3, K07C11.10, gpa-13, ocr-2, tax-6, ttbk-5, osm-6, eri-7, ttx-1, srd-23, R102.2, mls-2, daf-22, nlp-10, avr-14, daf-11, snet-1, tba-9, unc-43, ida-1,
flp-7, ins-18, riok-1, sma-6, hmg-6, nhr-50, kvs-1, nlp-9, ift-20, nhr-253, nck-1, srx-43, daf-8, coq-8, ifta-1, ser-5, srh-142, dmd-9, nlp-21, dlc-2, pgp-13, arrd-17, octr-1, bas-1, odr-4,
ser-3, flp-21, arrd-4, cam-1, amx-1, nubp-1, zig-5, ceh-32, trx-2, srd-1, ceh-38, che-11, ceh-36, maph-9, jbts-14, mapk-15, mksr-1, calf-1, uggt-1, asna-1, srab-14, pgp-6, ncx-4, str-44, dop-4,
arl-13, ncr-1, nhr-258, oac-59, eri-6, svh-1, vab-1, gtr-1, nlp-3, unc-3, daf-1, bbs-1, nlp-27, trx-1, srt-28, dpy-14, gpa-9, tph-1, unc-39, npr-17, mut-7, lpr-6, gcy-2, pmk-3, ccep-290,
mps-3, F41E7.9, ntc-1, str-220, glp-1, src-1, EGAP5.1, odr-1, srh-234, unc-36, ugt-50, dyf-18, hda-4, tbb-4, mab-3, nhr-79, tba-5, srab-4, osm-12, wrk-1, unc-17, arl-6, nhr-38, gcy-23, unc-37,
nhr-36, plc-1, tmem-17, unc-5, gasr-8, ric-8, str-199, qui-1, grld-1, hyls-1, zig-2, gcy-14, ceh-19
